Gene list: pharate adult
Species: Drosophila melanogaster
Database: FlyEnrichr library Anatomy GeneRIF Predicted zscore
Set type: genes predicted for the term from their co-expression with genes already linked to it

Genes (22):
pav, CtsL1, trr, yki, Khc, fs(1)Yb, casp, step, mop, Akap200, sqh, Hira, Trxr1, aop, mei-41, Pi3K92E, bel, msps, E2f1, AGO2, Graf, Myo31DF
